Organism: Homo sapiens
Source: Alliance of Genome Resources disease annotations
Evidence codes: IAGP association of genotype and phenotype; IEA electronic annotation

Associated genes (1):
- ARL2BP (ARF like GTPase 2 binding protein): implicated via orthology, IEA based on Arl2bp (Mmu) | implicated, IAGP

Disease: retinitis pigmentosa with or without situs inversus
A retinitis pigmentosa that has material basis in mutation in the ARL2BP gene on chromosome 16q13.
Identifier: DOID:0110419
Synonyms: ARL2BP-RELATED CONDITION; retinitis pigmentosa 82; retinitis pigmentosa 82 with or without situs inversus; RP82
Parent terms: is a autosomal recessive disease; is a retinitis pigmentosa
